Organism: Homo sapiens
Source: GeneSigDB
Tissue: Stem Cell
Study organism: Human
Platform: affy_U133Plus2
Source paper: PMID 19946333, Table11

Genes (12):
AATF CARD10 GADD45B MAPK1 MCL1 PDS5A PEA15 PMAIP1 SHISA5 STK11 YWHAG YY1

Signature: StemCell_Lambert09_12genes
Table 1. Genes related to apoptosis or cell-cycle arrest whose expression is up- or downregulated by 1.3-fold or more upon PRIMA-1MET treatment in Saos-2-His273 cells Abbreviation: YY1  Yin Yang 1.
